GO term: glyceraldehyde-3-phosphate dehydrogenase (NAD+) (phosphorylating) activity
Species: Danio rerio
Database: Gene Ontology annotations
Description: Catalysis of the reaction: D-glyceraldehyde 3-phosphate + phosphate + NAD+ = 3-phospho-D-glyceroyl phosphate + NADH + H+.
Identifier: GO:0004365
Parent terms: is a glyceraldehyde-3-phosphate dehydrogenase (phosphorylating, [NAD(P)+] ) activity
Aspect: molecular function
Evidence codes: IBA biological aspect of ancestor; IEA electronic annotation; ISS sequence or structural similarity

Genes annotated directly (2):
- gapdh (glyceraldehyde-3-phosphate dehydrogenase): enables, IEA; ISS; IBA
- gapdhs (glyceraldehyde-3-phosphate dehydrogenase, spermatogenic): enables, IEA
